Pentose phosphate pathway
Rattus norvegicus, PANTHER Pathway, Enrichment Map gene sets

Identifier: P02762
Note: members projected from human orthologs

Genes (5):
- Hk2 (hexokinase 2)
- Tkt (transketolase)
- Rpia (ribose 5-phosphate isomerase A)
- Taldo1 (transaldolase 1)
- Gpi (glucose-6-phosphate isomerase)
